# GOMF_VASCULAR_ENDOTHELIAL_GROWTH_FACTOR_RECEPTOR_2_BINDING

Organism: Mus musculus
Source: MSigDB 2026.2.Mm, GO molecular function

vascular endothelial growth factor receptor 2 binding

Members (8):
Cadm4 Ccdc88a Cdh5 Dab2ip Grem1 Itgb3 Pdcl3 Vegfa

Exact source: GO:0043184
